GO0030947 regulation of vascular endothelial growth factor receptor signaling pathway
Homo sapiens, miEAA, miRWalk GO mature

microRNAs (10):
- hsa-miR-125b-5p
- hsa-miR-128-3p
- hsa-miR-192-5p
- hsa-miR-193b-3p
- hsa-miR-215-5p
- hsa-miR-24-3p
- hsa-miR-26b-5p
- hsa-miR-335-5p
- hsa-miR-34a-5p
- hsa-miR-375-3p
